Set: Chromo/chromo shadow domain
Species: Homo sapiens
Database: Harmonizome dataset InterPro Predicted Protein Domain Annotations
Link: https://www.ebi.ac.uk/interpro/entry/IPR000953
Set type: protein domain
Association: protein-protein domain associations by sequence similarity to domain signatures
Measurement: association by computational motif search

Genes (31):
CDY2B CHD5 CBX3 CDY1B CBX2 ARID4A CBX5 CHD8 CHD2 CBX1 CBX6 SMARCC1 CHD6 CHD7 MPHOSPH8 KAT5 KAT8 ARID4B CHD3 SUV39H2 CHD1 MSL3 SMARCC2 CBX8 CDYL2
CBX4 SUV39H1 CDYL CHD4 CHD9 CBX7
